# bronchial epithelial cell

Organism: Homo sapiens
Source: Harmonizome dataset TISSUES Experimental Tissue Protein Expression Evidence Scores
Set type: tissue
Association: protein-tissue associations by integrating evidence from experimental studies
Measurement: association by data aggregation

A normal cell of the bronchial epithelium. (BRENDA Tissue and Enzyme Source Ontology, BTO_0002922)

Genes (159):
S100A2, NPM1, RPS15A, PGAM4, IER3, RTN4, SLC25A3, PDLIM1, LAMC2, RPL41, LDHA, RPS11, RPS13, COX7A2, EEF2, HINT1, RPL36A, TMA7, NDRG1, RPS3A, NME2, NUP210L, KIF23, CD63, MYL6B,
RPL39, RPL34, RPL35, RPL32, RPL30, TGFBI, YWHAZ, RPL27A, PGAM1, EML6, TUBB6, RPLP1, RPLP0, HIF1A, RPS16, RPS15, SLC25A5, HSPA5, HSP90AA1, DSTN, RPS27A, TUBA4A, PRG1, COX8A, RPS7,
RPS6, TPT1, RPL23, RPL27, RPL24, RPL28, RPS8, RPS9, RPS5, FGFBP1, ARPC2, RPS26P6, POLR2L, TMSB4XP8, VIM, SNX22, RPS18, RPS19, RPS14, RPL14, RPL17, ATP5PB, FAU, MIF, PLEKHA7,
SAT1, MORF4L2, RPL19, RPL11, RPL10A, CALM2, RPS21, RPS28, RPS29, TMSB4X, COX6A1, RPL8, RPL9, RPL6, RPL4, RPL5, RACK1, FTH1, S100A11, S100A10, S100A14, CSTA, B2M, RPS23, RPS25,
RPS24, DDIT4, ENO1, FKBP1C, RPL17P9, RPL18A, LAMB3, SERPINB5, SNRPD2, PPA1, YBX1, UBA52, YWHAQ, PPIB, FDFT1, RPL37A, KRT6A, RPS26, CLIC1, H3-5, ATP5F1A, DDAH2, SPINT2, EEF1B2, PLS3,
CSTB, RHOA, RBFOX2, RPL37, TXNDC17, FLOT1, MYL6, ATP5MC3, LGALS3, LGALS1, S100A8, EIF1, S100A5, TXN, ANXA1, CHCHD2P9, KRT5, H2AZ1, G0S2, CAV1, ATP5F1B, ATP5F1E, KRT17, KRT14, KRT19,
TMSB10, MYL12A, ANXA8L1, UBB, UBC, LONP1, UQCRH, EIF3L, RPL35A
